Kinase: UHMK1 (U2AF homology motif kinase 1)
Species: Homo sapiens
Database: KEA3, PhosphoNetworks.rawKSI library
Content: substrates found on protein microarrays (PhosphoNetworks)

Substrates (49):
- ABI2 (abl interactor 2)
- MYRF (myelin regulatory factor)
- EXOSC7 (exosome component 7)
- MDM4 (MDM4 regulator of p53)
- ERCC6L (ERCC excision repair 6 like DNA helicase)
- NDUFB4 (NADH:ubiquinone oxidoreductase subunit B4)
- CTTN (cortactin)
- RNF122 (ring finger protein 122)
- ECHS1 (enoyl-CoA hydratase, short chain 1)
- CSDE1 (cold shock domain containing E1)
- RNH1 (ribonuclease/angiogenin inhibitor 1)
- RPA2 (replication protein A2)
- ZSCAN20 (zinc finger and SCAN domain containing 20)
- RSBN1 (round spermatid basic protein 1)
- FOXN3 (forkhead box N3)
- MLX (MAX dimerization protein MLX)
- XPO1 (exportin 1)
- MBNL3 (muscleblind like splicing regulator 3)
- NDUFB2 (NADH:ubiquinone oxidoreductase subunit B2)
- HIRIP3 (HIRA interacting protein 3)
- TBC1D10B (TBC1 domain family member 10B)
- NUP35 (nucleoporin 35)
- PAGE4 (PAGE family member 4)
- FGR (FGR proto-oncogene, Src family tyrosine kinase)
- XRCC1 (X-ray repair cross complementing 1)
- CSRP3 (cysteine and glycine rich protein 3)
- UHMK1 (U2AF homology motif kinase 1)
- ZNF221 (zinc finger protein 221)
- SARS1 (seryl-tRNA synthetase 1)
- SSX2 (SSX family member 2)
- OLIG3 (oligodendrocyte transcription factor 3)
- HSPA2 (heat shock protein family A (Hsp70) member 2)
- HLCS (holocarboxylase synthetase)
- TERF2IP (TERF2 interacting protein)
- GPBP1L1 (GC-rich promoter binding protein 1 like 1)
- BCL3 (BCL3 transcription coactivator)
- LIG1 (DNA ligase 1)
- MAGEB6 (MAGE family member B6)
- NFATC4 (nuclear factor of activated T cells 4)
- ZCCHC8 (zinc finger CCHC-type containing 8)
- WDR45B (WD repeat domain 45B)
- NOL7 (nucleolar protein 7)
- PPP1R13L (protein phosphatase 1 regulatory subunit 13 like)
- RBM17 (RNA binding motif protein 17)
- ZYX (zyxin)
- MAGEA9 (MAGE family member A9)
- L3MBTL3 (L3MBTL histone methyl-lysine binding protein 3)
- NEUROD1 (neuronal differentiation 1)
- STON1 (stonin 1)
